Organism: Homo sapiens
Source: ChEA3 tissue library, breast
Content: genes co-expressed with the factor in samples of this tissue

Co-expressed genes (300):
ABTB1, AP1G2, HSF4, WASHC1, WASH7P, USP20, CLASRP, TAF1C, SPPL2B, CHKB, WASH3P, FAM156B, RHOT2, AGAP6, WASH2P, PPP1R12C, MIB2, TMEM259, PTOV1, MAN2C1, APBB3, ACAP3, FHIP2B, MAPK8IP3, VPS9D1,
YJU2B, CCS, NPIPA1, TEPSIN, DMPK, RFNG, PNKP, TAFAZZIN, ATG4B, WASH6P, DENND6B, ZNF692, ZBTB48, FASTK, SGSM3, HDAC10, LZTR1, NOXA1, MIGA2, IDUA, PCED1A, SGSM2, KIFC2, TNFRSF14, CLCN7,
FAM193B, TMEM198B, TNK2, CHKB-CPT1B, HEXD, PLA2G4B, D2HGDH, SULT1A3, C1orf159, CPT1B, PTPN18, SEPTIN5, E4F1, LIME1, HDAC6, RP11-274B21.3, FAAP100, TUBGCP6, PIDD1, IRF3, RHPN1, NISCH, KAT2A, NPIPB3, MZF1,
AKAP8L, PKD1P6, MATCAP1, NPIPA7, ACADVL, CCNL2, ENKD1, CDK5RAP3, SAP25, TSC2, PILRB, RHBDF1, AC138969.4, ARFGAP1, AGER, TTLL3, MYO15B, TBC1D17, MTATP6P1, TMEM86B, ATP13A1, SNRNP70, LENG8, LRCH4, TYK2,
AKAP17A, TCIRG1, GABBR1, MICAL1, TMEM175, TRMT2A, GLI4, TRMT1, MYL5, CNKSR1, RTEL1-TNFRSF6B, PPP1R16A, RP11-34P13.15, TNFRSF25, NPIPB5, CYBC1, AGAP4, ANAPC2, SNAPC4, SYMPK, AC093838.4, HGS, NEURL4, TP53I13, PLXNB1,
EML3, KCTD13, MIIP, TELO2, NPDC1, RP11-949J7.8, FHOD1, PIGQ, CPSF1, ARHGAP33, CDK3, LCAT, CCDC159, AGAP9, CAMTA2, PKD1, ZFTRAF1, PTPN6, HIP1R, RP11-231C14.4, CSAD, LMF2, TRABD, DNAJC4, INTS11,
PNPLA7, DGKQ, ENGASE, ADCK5, DPP7, SLC25A29, CRACR2B, THBS3, STAT6, SHC2, SHARPIN, CROCC, WDR90, CHTF18, GRAMD1A, DMAP1, YPEL3, RABEP2, HOOK2, ZNF862, PPP6R2, ZMIZ2, GIGYF1, CAPN10, ABCA7,
INPP5E, RP11-514P8.6, MAU2, TUBG2, MROH1, SH3GL1P3, FO538757.1, BICDL2, ATAD3B, NEIL1, GGA1, WDR6, LMF1, HDAC7, SIX5, LZTS2, SLC38A10, MTMR9LP, ANKRD11, NBEAL2, ARHGEF1, PPOX, CCDC57, ROGDI, FAAH,
CALCOCO1, NRBP2, CDK10, ARSA, C20orf96, DUS1L, PDLIM7, ANKRD13D, SPSB3, UCKL1, MAP3K6, ZNF276, NAT9, FCSK, PICK1, ADAMTS10, CLK2, GSDMD, DTX3, UBALD1, NME3, POLL, TREX1, TOP3B, KMT2B,
ECHDC2, XAB2, PI4KAP1, ABHD17A, DCAF15, MT-ND1, INPPL1, PPIL2, RP11-1212A22.4, RING1, EME2, TSPOAP1, MEGF6, GDI1, WBP1, ZNF316, AP000347.4, ZNF205, DHX34, SIGIRR, MAN2A2, CAPN15, SHFL, PTP4A3, ADAMTS13,
B4GALNT4, AGAP5, HPS1, FES, MIR1199, SCRN2, TECPR1, CC2D1A, ZGLP1, CRIPAK, POLRMT, MICALL2, CTBP1, CFAP410, MXRA8, EPS8L1, SF3A2, INAFM1, PIP5K1C, PRR22, TRAPPC14, SPDYE10, PARP10, ARHGAP4, ZSCAN18,
COLQ, TSNAXIP1, SLC22A17, CDRT4, RAB4B, SAPCD1, MCRIP1, ZNF133, ELMO3, VPS39, UNK, ANO8, OFD1, CH17-5A7.1, STK25, PLXNA3, FAHD2CP, MAPK11, ZC3H3, CEP131, STK36, PLEKHN1, FAM157A, EPS8L2, WDR13

Transcription factor: CENPT (centromere protein T)
